Organism: Homo sapiens
Source: Harmonizome dataset HMDB Metabolites of Enzymes
Set type: metabolite
Association: protein-metabolite associations by manual literature curation
Measurement: association by literature curation

Genes (34):
- APOA1 (apolipoprotein A1)
- APOA4 (apolipoprotein A4)
- APOA5 (apolipoprotein A5)
- APOB (apolipoprotein B)
- APOC3 (apolipoprotein C3)
- APOE (apolipoprotein E)
- CD36 (CD36 molecule (CD36 blood group))
- CEL (carboxyl ester lipase)
- CES1 (carboxylesterase 1)
- CETP (cholesteryl ester transfer protein)
- CPT1A (carnitine palmitoyltransferase 1A)
- CPT1B (carnitine palmitoyltransferase 1B)
- CPT2 (carnitine palmitoyltransferase 2)
- DGAT1 (diacylglycerol O-acyltransferase 1)
- DGAT2 (diacylglycerol O-acyltransferase 2)
- LIPA (lipase A, lysosomal acid type)
- LIPC (lipase C, hepatic type)
- LIPE (lipase E, hormone sensitive type)
- LIPF (lipase F, gastric type)
- LIPG (lipase G, endothelial type)
- LPL (lipoprotein lipase)
- MGLL (monoglyceride lipase)
- MOGAT1 (monoacylglycerol O-acyltransferase 1)
- MOGAT2 (monoacylglycerol O-acyltransferase 2)
- MOGAT3 (monoacylglycerol O-acyltransferase 3)
- MTTP (microsomal triglyceride transfer protein)
- P4HB (prolyl 4-hydroxylase subunit beta)
- PLB1 (phospholipase B1)
- PNLIP (pancreatic lipase)
- PNLIPRP1 (pancreatic lipase related protein 1)
- PNLIPRP2 (pancreatic lipase related protein 2 (gene/pseudogene))
- PNPLA3 (patatin like domain 3, 1-acylglycerol-3-phosphate O-acyltransferase)
- PNPLA4 (patatin like domain 4, phospholipase and triacylglycerol lipase)
- SLC27A1 (solute carrier family 27 member 1)

Gene list: TG(18:1(11Z)/18:3(9Z,12Z,15Z)/20:2n6)
Link: http://www.hmdb.ca/metabolites/HMDB49563
